mitochondrial complex IV deficiency nuclear type 22
Mus musculus, Alliance of Genome Resources disease annotations

A COX deficiency, benign infantile mitochondrial myopathy that has material basis in homozygous mutation in the COX16 gene on chromosome 14q24.2.

Identifier: DOID:0070507
Synonyms: MC4DN22
Parent terms: is a autosomal recessive disease; is a COX deficiency, benign infantile mitochondrial myopathy
Evidence codes: IEA electronic annotation

Associated genes (1):
- Cox16 (cytochrome c oxidase assembly protein 16): implicated via orthology, IEA based on COX16 (Hsa)
